NUP62CL (Homo sapiens): relations recorded in MSigDB transcription factor motif sets

NUP62CL has its expression controlled by ARNT; BPTF; MAX; MYC; NR3C1.